microRNA set: EIF5
Species: Homo sapiens
Database: miEAA, NPInter mature

microRNAs (77):
- hsa-miR-520d-3p
- hsa-miR-93-3p
- hsa-miR-184
- hsa-miR-664a-3p
- hsa-miR-211-3p
- hsa-miR-520c-3p
- hsa-miR-372-3p
- hsa-miR-150-3p
- hsa-miR-27b-3p
- hsa-miR-410-3p
- hsa-miR-577
- hsa-miR-103a-2-5p
- hsa-miR-550a-3p
- hsa-miR-221-3p
- hsa-miR-4676-3p
- hsa-miR-20b-3p
- hsa-miR-598-3p
- hsa-miR-25-3p
- hsa-miR-324-3p
- hsa-miR-130a-3p
- hsa-miR-302e
- hsa-miR-302d-3p
- hsa-miR-92a-1-5p
- hsa-miR-320c
- hsa-miR-520a-3p
- hsa-miR-320d
- hsa-miR-200c-3p
- hsa-miR-526b-3p
- hsa-miR-192-3p
- hsa-miR-452-3p
- hsa-miR-3681-3p
- hsa-miR-186-3p
- hsa-miR-149-3p
- hsa-miR-374a-3p
- hsa-miR-302c-3p
- hsa-miR-302a-3p
- hsa-miR-373-3p
- hsa-miR-892c-3p
- hsa-miR-106a-3p
- hsa-miR-363-5p
- hsa-miR-520e-3p
- hsa-miR-320b
- hsa-miR-92b-3p
- hsa-miR-320a-3p
- hsa-miR-188-3p
- hsa-miR-340-5p
- hsa-miR-26a-2-3p
- hsa-miR-204-3p
- hsa-miR-181b-3p
- hsa-miR-9-5p
- hsa-miR-106b-3p
- hsa-miR-581
- hsa-miR-433-3p
- hsa-miR-23a-3p
- hsa-miR-216a-3p
- hsa-miR-1224-3p
- hsa-miR-6504-3p
- hsa-miR-23c
- hsa-miR-495-3p
- hsa-miR-125b-5p
- hsa-miR-449c-3p
- hsa-miR-5688
- hsa-miR-489-3p
- hsa-miR-302b-3p
- hsa-miR-520b-3p
- hsa-miR-129-5p
- hsa-miR-629-3p
- hsa-miR-370-3p
- hsa-miR-367-3p
- hsa-miR-6866-3p
- hsa-miR-1197
- hsa-miR-342-3p
- hsa-miR-519d-3p
- hsa-miR-217-5p
- hsa-miR-3064-3p
- hsa-miR-23b-3p
- hsa-miR-144-3p
